Disorder of eye
Homo sapiens, DisGeNET, curated associations

UMLS: C0015397
Class: Disease or Syndrome

Associated genes (212):
- RPGRIP1L: score 0.50; CTD, GENOMICS_ENGLAND; 2 papers
- PAX6: score 0.38; GENOMICS_ENGLAND; 0 papers
- ABCA4: score 0.34; GENOMICS_ENGLAND; 0 papers
- CACNA1F: score 0.33; GENOMICS_ENGLAND; 0 papers
- CHM: score 0.33; GENOMICS_ENGLAND; 0 papers
- MYOC: score 0.33; GENOMICS_ENGLAND; 0 papers
- OAT: score 0.33; GENOMICS_ENGLAND; 0 papers
- SOX2: score 0.33; GENOMICS_ENGLAND; 0 papers
- BMP4: score 0.32; GENOMICS_ENGLAND; 0 papers
- OTX2: score 0.32; GENOMICS_ENGLAND; 0 papers
- RPE65: score 0.32; GENOMICS_ENGLAND; 0 papers
- BEST1 (bestrophin 1): score 0.32; GENOMICS_ENGLAND; 1 papers
- CRB1: score 0.32; GENOMICS_ENGLAND; 1 papers
- CNGA3: score 0.31; GENOMICS_ENGLAND; 1 papers
- CRX (cone-rod homeobox): score 0.31; GENOMICS_ENGLAND; 0 papers
- GUCY2D: score 0.31; GENOMICS_ENGLAND; 0 papers
- NDP: score 0.31; GENOMICS_ENGLAND; 1 papers
- GPR143: score 0.31; GENOMICS_ENGLAND; 1 papers
- PDE6B: score 0.31; GENOMICS_ENGLAND; 0 papers
- RDH5: score 0.31; GENOMICS_ENGLAND; 0 papers
- RPGR: score 0.31; GENOMICS_ENGLAND; 0 papers
- LRAT: score 0.31; GENOMICS_ENGLAND; 0 papers
- CNNM4: score 0.31; GENOMICS_ENGLAND; 1 papers
- NYX: score 0.31; GENOMICS_ENGLAND; 0 papers
- SEMA4A: score 0.31; GENOMICS_ENGLAND; 1 papers
- STRA6: score 0.31; GENOMICS_ENGLAND; 0 papers
- MFRP: score 0.31; GENOMICS_ENGLAND; 0 papers
- KCNV2: score 0.31; GENOMICS_ENGLAND; 0 papers
- CERKL: score 0.31; GENOMICS_ENGLAND; 0 papers
- BBS1: score 0.30; GENOMICS_ENGLAND; 0 papers
- BBS2: score 0.30; GENOMICS_ENGLAND; 0 papers
- BBS4: score 0.30; GENOMICS_ENGLAND; 0 papers
- CA4 (carbonic anhydrase 4): score 0.30; GENOMICS_ENGLAND; 1 papers
- CDH3: score 0.30; GENOMICS_ENGLAND; 0 papers
- TPP1: score 0.30; GENOMICS_ENGLAND; 0 papers
- CLN3: score 0.30; GENOMICS_ENGLAND; 0 papers
- CLN5: score 0.30; GENOMICS_ENGLAND; 0 papers
- CNGB1: score 0.30; GENOMICS_ENGLAND; 0 papers
- CNGA1: score 0.30; GENOMICS_ENGLAND; 0 papers
- COL2A1: score 0.30; GENOMICS_ENGLAND; 1 papers
- COL4A1: score 0.30; GENOMICS_ENGLAND; 0 papers
- COL9A1: score 0.30; GENOMICS_ENGLAND; 0 papers
- COL9A2 (collagen type IX alpha 2 chain): score 0.30; GENOMICS_ENGLAND; 0 papers
- COL11A1: score 0.30; GENOMICS_ENGLAND; 0 papers
- COL11A2: score 0.30; GENOMICS_ENGLAND; 0 papers
- VCAN: score 0.30; GENOMICS_ENGLAND; 0 papers
- CTSD: score 0.30; GENOMICS_ENGLAND; 0 papers
- CYP1B1: score 0.30; GENOMICS_ENGLAND; 0 papers
- CYP27A1: score 0.30; GENOMICS_ENGLAND; 0 papers
- TIMM8A: score 0.30; GENOMICS_ENGLAND; 0 papers
- CLN8: score 0.30; GENOMICS_ENGLAND; 0 papers
- EFEMP1: score 0.30; GENOMICS_ENGLAND; 0 papers
- FOXC1: score 0.30; GENOMICS_ENGLAND; 0 papers
- FOXE3: score 0.30; GENOMICS_ENGLAND; 0 papers
- GNAT1: score 0.30; GENOMICS_ENGLAND; 0 papers
- GNAT2: score 0.30; GENOMICS_ENGLAND; 0 papers
- GRN: score 0.30; GENOMICS_ENGLAND; 0 papers
- GRM6: score 0.30; GENOMICS_ENGLAND; 0 papers
- GUCA1A: score 0.30; GENOMICS_ENGLAND; 0 papers
- GUCA1B: score 0.30; GENOMICS_ENGLAND; 1 papers
- HARS1: score 0.30; GENOMICS_ENGLAND; 0 papers
- HCCS: score 0.30; GENOMICS_ENGLAND; 0 papers
- IDH3B (isocitrate dehydrogenase (NAD(+)) 3 non-catalytic subunit beta): score 0.30; GENOMICS_ENGLAND; 0 papers
- IMPDH1: score 0.30; GENOMICS_ENGLAND; 0 papers
- KCNJ13: score 0.30; GENOMICS_ENGLAND; 0 papers
- LRP5: score 0.30; GENOMICS_ENGLAND; 1 papers
- MAK: score 0.30; GENOMICS_ENGLAND; 1 papers
- TRPM1: score 0.30; GENOMICS_ENGLAND; 0 papers
- MTTP: score 0.30; GENOMICS_ENGLAND; 0 papers
- MYO7A: score 0.30; GENOMICS_ENGLAND; 0 papers
- NPHP1: score 0.30; GENOMICS_ENGLAND; 0 papers
- NRL: score 0.30; GENOMICS_ENGLAND; 0 papers
- OCA2: score 0.30; GENOMICS_ENGLAND; 0 papers
- OPA1: score 0.30; GENOMICS_ENGLAND; 0 papers
- PDE6A: score 0.30; GENOMICS_ENGLAND; 0 papers
- PDE6C: score 0.30; GENOMICS_ENGLAND; 0 papers
- PDE6G: score 0.30; GENOMICS_ENGLAND; 0 papers
- PDE6H: score 0.30; GENOMICS_ENGLAND; 1 papers
- PEX7 (peroxisomal biogenesis factor 7): score 0.30; GENOMICS_ENGLAND; 0 papers
- PHYH: score 0.30; GENOMICS_ENGLAND; 0 papers
- PITX2: score 0.30; GENOMICS_ENGLAND; 0 papers
- PITX3: score 0.30; GENOMICS_ENGLAND; 1 papers
- PLA2G5: score 0.30; GENOMICS_ENGLAND; 0 papers
- POMC: score 0.30; CTD; 1 papers
- PPT1: score 0.30; GENOMICS_ENGLAND; 0 papers
- RBP3: score 0.30; GENOMICS_ENGLAND; 0 papers
- RBP4: score 0.30; GENOMICS_ENGLAND; 0 papers
- PRPH2: score 0.30; GENOMICS_ENGLAND; 0 papers
- RGR: score 0.30; GENOMICS_ENGLAND; 0 papers
- RHO: score 0.30; GENOMICS_ENGLAND; 0 papers
- RLBP1: score 0.30; GENOMICS_ENGLAND; 0 papers
- ROM1: score 0.30; GENOMICS_ENGLAND; 0 papers
- RP9: score 0.30; GENOMICS_ENGLAND; 0 papers
- RP1: score 0.30; GENOMICS_ENGLAND; 1 papers
- RP2: score 0.30; GENOMICS_ENGLAND; 1 papers
- RS1: score 0.30; GENOMICS_ENGLAND; 0 papers
- SAG: score 0.30; GENOMICS_ENGLAND; 0 papers
- ELOVL4: score 0.30; GENOMICS_ENGLAND; 0 papers
- TIMP3: score 0.30; GENOMICS_ENGLAND; 0 papers
- TULP1: score 0.30; GENOMICS_ENGLAND; 0 papers
- TYR: score 0.30; GENOMICS_ENGLAND; 1 papers
- TYRP1 (tyrosinase related protein 1): score 0.30; GENOMICS_ENGLAND; 1 papers
- USH2A: score 0.30; GENOMICS_ENGLAND; 0 papers
- CLRN1: score 0.30; GENOMICS_ENGLAND; 0 papers
- WFS1: score 0.30; GENOMICS_ENGLAND; 0 papers
- WT1: score 0.30; GENOMICS_ENGLAND; 0 papers
- ALMS1: score 0.30; GENOMICS_ENGLAND; 0 papers
- MKKS: score 0.30; GENOMICS_ENGLAND; 0 papers
- FZD4: score 0.30; GENOMICS_ENGLAND; 1 papers
- OFD1: score 0.30; GENOMICS_ENGLAND; 0 papers
- ADAM9: score 0.30; GENOMICS_ENGLAND; 1 papers
- RGS9: score 0.30; GENOMICS_ENGLAND; 0 papers
- PROM1: score 0.30; GENOMICS_ENGLAND; 0 papers
- UNC119: score 0.30; GENOMICS_ENGLAND; 0 papers
- PRPF3 (pre-mRNA processing factor 3): score 0.30; GENOMICS_ENGLAND; 0 papers
- SLC24A1: score 0.30; GENOMICS_ENGLAND; 0 papers
- IQCB1: score 0.30; GENOMICS_ENGLAND; 0 papers
- MFN2: score 0.30; GENOMICS_ENGLAND; 0 papers
- NR2E3: score 0.30; GENOMICS_ENGLAND; 0 papers
- USH1C: score 0.30; GENOMICS_ENGLAND; 0 papers
- TOPORS: score 0.30; GENOMICS_ENGLAND; 0 papers
- MERTK: score 0.30; GENOMICS_ENGLAND; 0 papers
- CIB2: score 0.30; GENOMICS_ENGLAND; 0 papers
- PRPF8: score 0.30; GENOMICS_ENGLAND; 0 papers
- SDCCAG8: score 0.30; GENOMICS_ENGLAND; 0 papers
- VAX1: score 0.30; GENOMICS_ENGLAND; 0 papers
- TRIM32: score 0.30; GENOMICS_ENGLAND; 0 papers
- RIMS1: score 0.30; GENOMICS_ENGLAND; 1 papers
- SNRNP200: score 0.30; GENOMICS_ENGLAND; 0 papers
- ZNF423: score 0.30; GENOMICS_ENGLAND; 0 papers
- ATP13A2: score 0.30; GENOMICS_ENGLAND; 0 papers
- GRIP1: score 0.30; GENOMICS_ENGLAND; 1 papers
- TSPAN12: score 0.30; GENOMICS_ENGLAND; 0 papers
- AIPL1: score 0.30; GENOMICS_ENGLAND; 1 papers
- PRPF6: score 0.30; GENOMICS_ENGLAND; 0 papers
- FSCN2: score 0.30; GENOMICS_ENGLAND; 0 papers
- WHRN (whirlin): score 0.30; GENOMICS_ENGLAND; 0 papers
- ABHD12: score 0.30; GENOMICS_ENGLAND; 0 papers
- PRPF31: score 0.30; GENOMICS_ENGLAND; 0 papers
- TCTN3: score 0.30; GENOMICS_ENGLAND; 0 papers
- NPHP3 (nephrocystin 3): score 0.30; GENOMICS_ENGLAND; 0 papers
- INVS: score 0.30; GENOMICS_ENGLAND; 0 papers
- BBS9: score 0.30; GENOMICS_ENGLAND; 0 papers
- FLVCR1: score 0.30; GENOMICS_ENGLAND; 0 papers
- IMPG2: score 0.30; GENOMICS_ENGLAND; 0 papers
- WDPCP: score 0.30; GENOMICS_ENGLAND; 0 papers
- SLC45A2: score 0.30; GENOMICS_ENGLAND; 0 papers
- TMEM216 (transmembrane protein 216): score 0.30; GENOMICS_ENGLAND; 0 papers
- LZTFL1: score 0.30; GENOMICS_ENGLAND; 0 papers
- CNGB3: score 0.30; GENOMICS_ENGLAND; 0 papers
- AHI1: score 0.30; GENOMICS_ENGLAND; 0 papers
- BCOR: score 0.30; GENOMICS_ENGLAND; 0 papers
- MKS1: score 0.30; GENOMICS_ENGLAND; 1 papers
- CLN6: score 0.30; GENOMICS_ENGLAND; 0 papers
- BBS7: score 0.30; GENOMICS_ENGLAND; 0 papers
- SPATA7: score 0.30; GENOMICS_ENGLAND; 0 papers
- KLHL7: score 0.30; GENOMICS_ENGLAND; 0 papers
- CABP4: score 0.30; GENOMICS_ENGLAND; 0 papers
- RPGRIP1: score 0.30; GENOMICS_ENGLAND; 0 papers
- CC2D2A: score 0.30; GENOMICS_ENGLAND; 0 papers
- CDH23: score 0.30; GENOMICS_ENGLAND; 0 papers
- SMOC1: score 0.30; GENOMICS_ENGLAND; 0 papers
- TMEM237: score 0.30; GENOMICS_ENGLAND; 0 papers
- PCDH15: score 0.30; GENOMICS_ENGLAND; 0 papers
- CPLANE1: score 0.30; GENOMICS_ENGLAND; 0 papers
- TCTN1: score 0.30; GENOMICS_ENGLAND; 0 papers
- BBS10: score 0.30; GENOMICS_ENGLAND; 0 papers
- TTC21B: score 0.30; GENOMICS_ENGLAND; 0 papers
- TCTN2: score 0.30; GENOMICS_ENGLAND; 0 papers
- DHDDS: score 0.30; GENOMICS_ENGLAND; 0 papers
- PDZD7: score 0.30; GENOMICS_ENGLAND; 0 papers
- FRAS1: score 0.30; GENOMICS_ENGLAND; 0 papers
- CEP290: score 0.30; GENOMICS_ENGLAND; 1 papers
- OPA3: score 0.30; GENOMICS_ENGLAND; 0 papers
- PITPNM3: score 0.30; GENOMICS_ENGLAND; 0 papers
- LRMDA (leucine rich melanocyte differentiation associated): score 0.30; GENOMICS_ENGLAND; 0 papers
- ADGRV1: score 0.30; GENOMICS_ENGLAND; 0 papers
- ARL6: score 0.30; GENOMICS_ENGLAND; 1 papers
- FAM161A: score 0.30; GENOMICS_ENGLAND; 0 papers
- TMEM126A: score 0.30; GENOMICS_ENGLAND; 0 papers
- RAX2: score 0.30; GENOMICS_ENGLAND; 0 papers
- TMEM67: score 0.30; GENOMICS_ENGLAND; 0 papers
- CDHR1: score 0.30; GENOMICS_ENGLAND; 0 papers
- CACNA2D4: score 0.30; GENOMICS_ENGLAND; 0 papers
- CEP41: score 0.30; GENOMICS_ENGLAND; 0 papers
- C1QTNF5: score 0.30; GENOMICS_ENGLAND; 0 papers
- TTC8: score 0.30; GENOMICS_ENGLAND; 0 papers
- USH1G: score 0.30; GENOMICS_ENGLAND; 0 papers
- BBS5: score 0.30; GENOMICS_ENGLAND; 0 papers
- ZNF513 (zinc finger protein 513): score 0.30; GENOMICS_ENGLAND; 0 papers
- B3GLCT (beta 3-glucosyltransferase): score 0.30; GENOMICS_ENGLAND; 1 papers
- RDH12: score 0.30; GENOMICS_ENGLAND; 2 papers
- KCTD7: score 0.30; GENOMICS_ENGLAND; 0 papers
- CFAP418: score 0.30; GENOMICS_ENGLAND; 0 papers
- FREM1: score 0.30; GENOMICS_ENGLAND; 0 papers
- BBS12 (Bardet-Biedl syndrome 12): score 0.30; GENOMICS_ENGLAND; 0 papers
- LCA5: score 0.30; GENOMICS_ENGLAND; 0 papers
- ARL13B: score 0.30; GENOMICS_ENGLAND; 0 papers
- MFSD8: score 0.30; GENOMICS_ENGLAND; 1 papers
- NPHP4: score 0.30; GENOMICS_ENGLAND; 0 papers
- SLC24A5: score 0.30; GENOMICS_ENGLAND; 0 papers
- CYP4V2: score 0.30; GENOMICS_ENGLAND; 0 papers
- VSX2: score 0.30; GENOMICS_ENGLAND; 0 papers
- FREM2: score 0.30; GENOMICS_ENGLAND; 1 papers
- RD3 (RD3 regulator of GUCY2D): score 0.30; GENOMICS_ENGLAND; 0 papers
- LRIT3: score 0.30; GENOMICS_ENGLAND; 0 papers
- EYS: score 0.30; GENOMICS_ENGLAND; 0 papers
- KIF7: score 0.30; GENOMICS_ENGLAND; 0 papers
- RGS9BP: score 0.30; GENOMICS_ENGLAND; 0 papers
- PCARE: score 0.30; GENOMICS_ENGLAND; 0 papers
- GPR179: score 0.30; GENOMICS_ENGLAND; 0 papers
- PRCD: score 0.30; GENOMICS_ENGLAND; 0 papers
